# mmu-miR-705 (microRNA 705)

Organism: Mus musculus
Source: RegNetwork

Targets (436):
Septin3, Scn1b, Clip3, Scd4, Zfp106, Rbm5, Gpr137, Creld1, Neurod6, Osr2, R3hdm2, Ephb2, Klhl31, Myo1d, Fubp1, Chst1, Atxn7l3, Nppa, Slc35a4, Fam131c, Leng8, Kcnj10, Adam11, Eri3, Ddr2,
Ppp2r1a, Lif, Bzw2, Dlg4, Msh5, Dock3, Atat1, Ggt7, Slc24a2, Mnt, Serpina3c, 4933409K07Rik, Lama1, Chrm1, Abca3, Ppp4c, Ppme1, Fbxl20, Pacs1, Stxbp1, Tmem63b, Parp11, Spon2, Sort1, Rtf1,
Sv2c, Adamts10, Psme1, Gnb2, Klhl29, Tet3, Atp1b2, Atf6, Pcp2, Ghrl, Ar, Kcnc3, Stk39, Entpd3, Sp8, Bmpr2, Inppl1, Amph, Cers2, Fahd2a, Reg4, Pfkm, Sema7a, Psg21, Fbxo42,
Inpp5j, Trp53, Bcl2a1d, Copa, Zhx3, Rtn2, Col8a1, Foxo6, Tmsb4x, Ceacam14, Prkaca, Nr6a1, Psg19, Xrcc6, Dbn1, Shank3, Lypla2, Nfkb2, Chtf8, Ankrd52, Ttbk1, Gpc3, Dagla, Apoa2, Prrc2b,
Mxd1, Kcnk3, Bptf, Rhox2e, Dusp28, Ppp1r9b, Ccl1, Ache, Folr1, Elavl1, Atxn1l, Cbx5, Arhgef1, Calu, Tbx6, Ring1, Rsbn1, Celf3, Csnk2a2, Tex55, Hoxa10, Nkx2-5, Creb3l1, Crabp2, Maf1,
Tex35, Col1a1, Inpp5a, Flnc, Tmem145, Nfia, Capn6, Nr1h2, Ybx2, Drc5, Szrd1, Dlx3, Ypel2, Prr13, Syngr1, Pcbp2, Sema4g, 2310022A10Rik, Zbtb4, Rtl8b, Slc30a3, Cbx6, Ywhaz, Tspan7, Nfic,
Sesn2, Actr3b, Capn13, Furin, Spatc1l, Scn4b, Vps25, Dennd6b, Lpcat4, Hycc2, Lmna, Epn1, Reln, Hpn, Lrrc40, Zfp523, Eya1, Ttll9, Ngfr, Hdgfl2, Naa50, Actc1, Myo18a, Zfp362, Slc17a7,
Rgp1, Accs, Fbxl19, Tmem230, Dok2, Kcnc1, Gml2, Eppin, Asprv1, Faxc, Ppp1r14b, Snx12, Bpifb4, Cnot12, Dcx, Sox6, Zic2, St7, Dlgap4, Slc35e4, Arl2, Mtcp1, Scrt1, Cd79a, Hmgcll1,
Dtna, Fzd7, Sdc3, Insrr, Rbbp5, Dnd1, Fezf2, Dab1, Hrh3, Phf8, Dhdds, Lrp1, Kdm2a, Dnmt3a, Mink1, Arsb, Prx, Zfp385a, Cask, Npr1, Nrxn2, Plagl2, Zfhx3, Amelx, Eif6,
Carmil3, Tagln, Kif21b, Iqsec2, Sh3bp1, Gipc1, Fbxo2, Alx4, Oga, Esyt1, Nabp2, Atp2b2, Acsf2, Rxrg, Adar, Hsph1, Zfp536, Susd6, Dlgap3, Iffo2, Nrros, Neurod2, Syde1, Cabp1, Gpr162,
Igf1r, Kalrn, Klhl18, Slitrk5, Cdsn, Brpf3, AI837181, Cabcoco1, Epc1, Wdtc1, AI118078, Glb1, Ube3d, Ctnnd1, Cda, Esrra, Pias1, Mapre3, Papola, Med22, Tnr, Per1, Bahcc1, Slco2a1, 4933428G20Rik,
Icam5, Vldlr, Cadm3, Klc2, Cpne2, Gpr63, Slc13a3, Dcst1, Atrip, Ctsw, Unc13b, Nab2, Rab3d, Ptp4a1, Adissp, Stk35, Ppargc1b, Bcl2a1b, Col27a1, Rbm27, Bcl2l1, Nsfl1c, Cbx7, Agpat1, Parp6,
Rtl8a, Nr1h4, Xpo7, Btnl2, Igf2bp2, Psg27, Tnrc6b, Nacc1, Iqgap3, Hmx3, Sec24c, Thra, Mylk, Xirp1, Vcl, Rbm42, Psg17, Fxr2, Rab3b, Lrrc66, Stox2, Bcl2a1a, Tgm3, Zfp821, Zbtb39,
Snx17, Pou2f1, Zfp646, Optc, Lrrc4c, Dhx9, Hlf, Psmd14, Pfdn2, Klhl6, Cplx2, Col26a1, Rtn4r, Pitpnc1, Hoxb8, Aph1a, Pdgfb, Tardbp, Zfp710, Agap3, Mapre2, Abcf2, Nova2, Vamp2, Psma6,
Slc41a1, Lsp1, Mpp2, Adcyap1r1, Ebf3, Hspg2, Palm3, Top1, Kmt5c, Dgka, Mief1, Zfp827, Bcl11a, BC037034, Tmem270, Pmf1, Bcl9l, Tsc22d4, Nckap5l, Cst8, Babam2, Pxt1, Nkiras1, Zfp868, Fam78b,
Khdrbs2, C2cd2l, Krt4, Pank2, Dapl1, Arl4d, Tob2, Kcnc4, Pcif1, Unk, Palm, Bacc1, Obsl1, Ppp1ca, Cd37, Tfcp2l1, Camk1, Gprc5c, Slc39a5, Clock, Mapkbp1, Gpx6, Prr14l, Klf15, Des,
Lhx4, Psg22, Acd, Syt6, Slc6a9, Mdk, Tmbim1, Gabarap, Eml6, Samd4b, Msx2, Mark2, Sema4c, Cd200r3, Bsdc1, Scrg1, Srrm3, Taok2, Pcgf1, Pcsk6, Gigyf1, Col11a2, Banf1, Scamp3, Pnpla6,
Atxn2l, Mrps2, Ap2m1, Fxn, AA960436, Wnt1, B3gat3, BC049635, Pa2g4, Il12rb1, Pak4
